# gga-miR-6550-5p

Organism: Gallus gallus
Source: miRDB v6.0
Method: targets predicted by MirTarget, scored from 50 to 100; a score above 80 is most likely real

Predicted targets, score 80 to 90 (163):
AAR2 ADAMTS9 ADPRHL1 AFF4 AFMID ANKRD1 ANKRD10 ANO5 AP1S2 ARL15 ATG4B ATG4C AVL9 BAIAP2 BCL2 BCR BDNF CASP8AP2 CCDC85C CCNT2 CCNY CCR7 CCSAP CDC42SE2 CDCA4
CHD2 CLCN1 CLRN2 CNOT6L CNTNAP1 COPS7B CPLX1 CRHR2 CSDE1 CYP46A1 DAB2IP DCLK1 DCUN1D4 DDC DDTL DLC1 DNAJB14 DNAJC7 DPP8 DUSP28 EMC6 ENDOD1 ENTPD4 FAM126B FAM133B
FBXO31 FBXO9 FNDC3B G3BP2 GALNT7 GBE1 GDF2 GNB1L GOLGA4 GOLT1B GPR12 GRPEL2 GTF2H1 GUCY1A2 HAPSTR1 HDLBP HOOK3 HOXD4 IL9 IRS2 JADE3 JAG1 KCNQ2 KIAA1671 KLHL35
LMOD2 LOC100857197 LOC101748511 LOC418423 LOC419409 LPIN2 LYN MAPK8IP3 MAPRE1 MIDEAS MLK4 MOCOS MPZL2 MUC27 MYRIP NAGPA NEXMIF NF1 NFAT5 NOS1 NUB1 NXPH1 OSBPL3 P4HA1 PAFAH1B1
PAPPA PER2 PIK3R1 PIM3 PKD1 PLEKHB2 PLEKHD1 PLK2 POU2F1 PPDPF PPM1K PPP4R3B PRPF38A RAB43 RAB9A RAI14 RC3H2 RFXAP RICTOR RIMS3 RND1 RRAGA RUNX1T1 SALL4 SCAF11
SEH1L SEMA4D SLC12A2 SLC31A1 SLC39A10 SLC46A3 SLCO4A1 SNAP47 SNX24 SNX8 STXBP3 TADA2A TCEB1 TCF7 TDRD15 TENM3 TNRC6C TOE1 TOLLIP TP53INP2 TRIM67 TRPM5 TSPAN6 TTC33 TTPA
UBE2E1 UBE2K UGCG ULK1 USPL1 WASF2 WDFY2 WDTC1 WIF1 YPEL5 ZC3H12B ZDHHC14 ZNF280D

Predicted targets, score 90 to 100 (83):
- ADAP1 (ArfGAP with dual PH domains 1)
- STBD1 (starch binding domain 1)
- FAM171A1 (family with sequence similarity 171, member A1)
- NTN4L (netrin-4-like)
- ATP6V1A (ATPase H+ transporting V1 subunit A)
- HLF (HLF, PAR bZIP transcription factor)
- RNASE6 (ribonuclease A family member k6)
- ZFP64 (ZFP64 zinc finger protein)
- PABIR2 (family with sequence similarity 122A)
- PPP1R3D (protein phosphatase 1 regulatory subunit 3D)
- RARB (retinoic acid receptor beta)
- KLF9 (Kruppel like factor 9)
- PIM1 (Pim-1 proto-oncogene, serine/threonine kinase)
- CDC50A (cell division cycle 50 P4-ATPase accessory subunit A)
- DNMT3B (DNA methyltransferase 3 beta)
- USP15 (ubiquitin specific peptidase 15)
- KPNA1 (karyopherin subunit alpha 1)
- STRADB (STE20-related kinase adaptor beta)
- NR2E1 (nuclear receptor subfamily 2 group E member 1)
- USP42 (ubiquitin specific peptidase 42)
- PHC3 (polyhomeotic homolog 3)
- NT5DC3 (5'-nucleotidase domain containing 3)
- FAM78A (family with sequence similarity 78 member A)
- ITPRIP (inositol 1,4,5-trisphosphate receptor interacting protein)
- CEBPZ (CCAAT/enhancer binding protein zeta)
- KIF1B (kinesin family member 1B)
- COL12A1 (collagen type XII alpha 1 chain)
- CRKL (CRK like proto-oncogene, adaptor protein)
- SUCO (SUN domain containing ossification factor)
- HSPA4L (heat shock protein family A (Hsp70) member 4 like)
- NOX3 (NADPH oxidase 3)
- SGCB (sarcoglycan beta)
- FOXK1 (forkhead box K1)
- ZNF106 (zinc finger protein 106)
- LRIG1 (leucine rich repeats and immunoglobulin like domains 1)
- AK4 (adenylate kinase 4)
- KCTD9 (potassium channel tetramerization domain containing 9)
- TMEM161B (transmembrane protein 161B)
- H3C38 (H3 clustered histone 38)
- RAB40B (RAB40B, member RAS oncogene family)
- SPPL2C (signal peptide peptidase like 2C)
- TGFBR3 (transforming growth factor beta receptor 3)
- TMPRSS15 (transmembrane serine protease 15)
- LOC418927 (uncharacterized LOC418927)
- MTFR1 (mitochondrial fission regulator 1)
- LATS2 (large tumor suppressor kinase 2)
- ARL3 (ADP ribosylation factor like GTPase 3)
- ARPC5L (actin related protein 2/3 complex subunit 5 like)
- GRM7 (glutamate metabotropic receptor 7)
- PFKFB2 (6-phosphofructo-2-kinase/fructose-2,6-biphosphatase 2)
- COX16 (COX16, cytochrome c oxidase assembly homolog)
- KIAA0930 (KIAA0930)
- FHOD3 (formin homology 2 domain containing 3)
- ZBTB43 (zinc finger and BTB domain containing 43)
- NSMF (NMDA receptor synaptonuclear signaling and neuronal migration factor)
- RAB26 (RAB26, member RAS oncogene family)
- ZDHHC15 (zinc finger DHHC-type containing 15)
- YWHAH (tyrosine 3-monooxygenase/tryptophan 5-monooxygenase activation protein eta)
- DNAJC6 (DnaJ heat shock protein family (Hsp40) member C6)
- DYNLT3 (dynein light chain Tctex-type 3)
- RNF111 (ring finger protein 111)
- EIF4E3 (eukaryotic translation initiation factor 4E family member 3)
- MRPS33 (mitochondrial ribosomal protein S33)
- NUDT5 (nudix hydrolase 5)
- PCDH17 (protocadherin 17)
- CNKSR2 (connector enhancer of kinase suppressor of Ras 2)
- ETNK1 (ethanolamine kinase 1)
- PDXP (pyridoxal phosphatase)
- USP3 (ubiquitin specific peptidase 3)
- GK2 (glycerol kinase 2)
- JAZF1 (JAZF zinc finger 1)
- ONECUT2 (one cut homeobox 2)
- FERMT2 (fermitin family member 2)
- CDK17 (cyclin dependent kinase 17)
- E2F7 (E2F transcription factor 7)
- HCCS (holocytochrome c synthase)
- SNX16 (sorting nexin 16)
- DNAJB4 (DnaJ heat shock protein family (Hsp40) member B4)
- HIC2 (hypermethylated in cancer 2)
- MB21D2 (Mab-21 domain containing 2)
- ITGB6 (integrin subunit beta 6)
- TBPL1 (TATA-box binding protein like 1)
- PLPP3 (phospholipid phosphatase 3)

Transcript models since retired from RefSeq, score 80 or more (117):
- XM_003641410
- XM_015289359
- XM_015285518
- XM_015282720
- XM_421181
- XM_004941933
- XM_015281004
- XM_015275975
- XM_015277319
- XM_015289011
- XM_015284244
- XM_015296639
- XM_004939658
- XM_015298411
- XM_015296387
- XM_015289467
- XM_015284909
- XM_015301124
- XM_004934681
- XM_015272684
- XM_015287588
- XM_015288813
- XM_015294463
- XM_015282353
- XM_015294037
- XM_015281080
- XM_015277630
- XM_015301620
- XM_015288711
- XM_015292586
- XM_015287107
- XM_015280494
- XM_015282354
- XM_015286513
- XM_015285520
- XM_015281992
- XM_015289957
- XM_015294265
- XM_015296422
- XM_015296635
- XM_015272706
- XM_015277566
- XM_015282776
- XM_015282794
- XM_015295330
- XM_015296473
- XM_004947100
- XM_015301230
- XM_004947102
- XM_004944170
- XM_015302242
- XM_421655
- XM_015277567
- XM_425086
- XM_004938775
- XM_015292585
- XM_015272699
- XM_004935144
- XM_015289465
- XM_015293972
- XM_015289468
- XM_015293823
- XM_015285438
- XM_015288712
- XM_015294874
- XM_015285132
- XM_015281993
- XM_015292584
- XM_015283456
- XM_015282771
- XM_003641916
- XM_015286681
- XM_015292214
- XM_015281819
- XM_015292588
- XM_015279789
- XM_015272690
- XM_004939091
- XM_015289713
- XM_015282378
- XM_015285519
- XM_015279856
- XM_015276949
- XM_015282793
- XM_015291781
- XM_015287106
- XM_015291367
- XM_015282770
- XM_015294262
- XM_004947099
- XM_015294264
- XM_015297713
- XM_015289712
- XM_015297840
- XM_015295567
- XM_015282357
- XM_015296341
- XM_015288398
- XM_015294875
- XM_003641409
- XM_417330
- XM_015298266
- XM_004934680
- XM_015296519
- XM_015299839
- XM_015291728
- XM_004934974
- XM_015294475
- XM_015294263
- XM_015296523
- XM_004941932
- XM_015285439
- XM_015285516
- XM_015281313
- XM_015296636
- XM_015296637
- XM_015285133
